Organism: Mus musculus
Source: miEAA, GO Annotations indirect mature

microRNAs (1):
mmu-miR-340-5p

microRNA set: positive regulation of cell cycle G2/M phase transition (GO:1902751)
